p3 portion of paranigral nucleus
Mus musculus (genes given as human orthologs), Harmonizome dataset Allen Brain Atlas Adult Mouse Brain Tissue Gene Expression Profiles

Set type: tissue
Association: gene-tissue associations by differential expression of gene across tissues
Measurement: gene expression by in situ hybridization

High expression (991):
RSAD2, MYNN, NIM1K, NKG7, ERBB4, NOS3, CD163, AHCTF1, ATP4A, NOM1, FGF3, RTP2, CHRNA5, ITGA11, CD93, DENND2B, AIDA, NUP155, HPN, TGIF2, KCNQ1, LY6G5B, SPACA7, TSPAN8, SERPINA10,
PPEF2, C2orf80, BATF3, PLEKHH2, S100A4, KLHL5, B4GALT4, MYOCD, DNASE1L3, MRC1, BMP10, NAA50, KANSL1L, TYW5, PITX2, SPMAP2L, VPS16, SPMAP1, FGF23, PATE2, GLB1L, EPHX3, IL31RA, SERPINA11, MAB21L1,
VANGL2, TSLIG2, GABRG2, IGF2, CREBZF, FGF21, KRT31, GALM, TACR3, DUSP2, WNT5A, PLA2R1, DNER, LYSMD3, IGSF10, SLC16A5, BPNT1, ARHGAP10, MMP27, IZUMO3, SDCBP2, TAP2, UGT1A1, IZUMO1, ARMC12,
ADAMTS2, C1orf50, AMDHD2, ENPP1, AVPR1A, GLRA2, ZNF43, PAH, AADAT, MYOM3, BMP2, CAPN13, CST5, SLC13A3, USHBP1, BDNF, BLOC1S4, DCN, TSPAN3, CASP4, FBLIM1, GRM2, NIF3L1, FOXA1, IFT70A,
RIMKLB, NECAP2, TEX11, CST11, TWIST2, EPB41L4A, PTHLH, CDH5, FSCN3, TMEM185B, GGCX, LAMC1, NOTCH4, BTLA, ITPK1, LRCH1, PRRX1, COL4A5, NHLH1, LTBP1, TKT, EYA4, COL11A1, NUTF2, SERPIND1,
MYOC, HPRT1, ZNF567, CD44, SLC22A13, COL4A1, BTF3L4, CLDN5, G6PC1, OR52H1, C14orf93, CAPS2, ZG16, ARHGAP6, PLA2G10, SNAP47, CD69, FHL5, ADGRV1, IRF1, CRIP1, VWF, RNF152, FITM1, P2RX3,
ZNF23, PIK3R4, EGFR, PLOD2, AK1, VASH1, CNBD2, CTXN2, CXCR3, HJV, ZNF639, CSHL1, PNPLA2, NOX4, SULT1C3, MS4A8, TBC1D32, SYNGR1, CHRM5, DPH2, ARHGAP29, MUSTN1, EBF2, C1D, RPS27L,
MPPED2, CCL19, KLHL42, DPPA4, SLC6A19, SLC6A12, BBS10, MAP7D3, CCIN, KLHDC3, C1S, PDGFRB, CASP2, FCGRT, ANKRD24, SERPINA12, MYL9, NOTO, TMEM126A, FZD2, OC90, PSMB11, PDE3A, TMEM79, USP53,
RHOC, A1BG, HMGCS2, MST1, CDK20, ITIH5, SDC2, RYR3, MED7, OR52D1, VKORC1L1, TMEM80, MYO1E, TRAF3IP2, SRD5A1, KRT14, GDPD3, SCARF1, TRAM2, IER3, PCDHB16, ATG2B, HCAR2, GNMT, ARRDC2,
FASTKD4, PRDM1, ZBTB37, CHRNB1, PCDHA6, KRTCAP2, SERPINB12, LRRK2, BRI3, GABRP, CRTC3, RFX7, OR51F2, LYZ, CENPM, STK4, GLS, FCGR2B, SDSL, EXOSC3, CP, KMT5B, ANXA1, SPCS1, NATD1,
NTRK1, PLET1, OASL, PLOD1, CNGA4, FGFR3, ETFB, SKIDA1, ZFYVE16, SLC35D4, COQ4, HAUS6, ORMDL3, STAB1, SELL, ABCC9, CLEC14A, ALDH16A1, RIPK2, CD300C, LRG1, ACRV1, TXNDC17, MYLK, AUNIP,
CSNK1G3, EBF1, RAB29, SULT6B1, RALYL, SMIM5, IPO9, VEZF1, ADH5, CNTN5, PTGER1, TMTC4, PTGDS, UBQLN2, ADAMTS12, VWA1, VAPB, FCMR, NUPR1, DGKA, ATAD2, IGSF1, SLC38A5, GPC6, MAGEB1,
CATSPER3, NRSN1, HHAT, BTG4, OR8I2, OR6S1, AGPAT2, LARGE2, EXOSC10, SRMS, GRN, COLGALT1, RAD51D, ETAA1, GNAT1, C2, SLC71A2, RRH, KEAP1, UMOD, HECA, IFITM3, SPAG8, RNASE2, RNF169,
LRIT2, SLC5A9, DNAJC1, CAVIN2, METTL22, TTLL9, CHRNA9, SCARF2, GLRX2, SLC6A13, TAAR6, COL1A2, TUBD1, TNFRSF13C, MYH13, NTSR1, BRCA1, CPSF4L, KLK3, SNX5, ILF3, HSPA13, MBD3L1, NEDD9, SERPINB8,
CRYBB1, UPF3B, MARVELD1, CNTD1, TNNI3, DCSTAMP, IL1RN, ERRFI1, SLC5A11, CCL4, CDK18, ASTL, CARF, PROM2, IGFBP3, PRKAA2, ATE1, ZFP3, ANKK1, CYP21A2, ANKMY2, FGF2, AADAC, RUSC2, RABL3,
TMEM229A, RPL26, BEND7, NLRC4, PILRA, SLC15A3, SH2D7, DLX4, EPCAM, PEX12, MFAP2, RALA, SPATS1, USF3, ACTL7B, CDHR2, ABCB11, RLN1, TRAPPC2, ZSCAN10, CLIP2, PIPOX, OR4E2, CD200, MYPN,
CTH, FMOD, C3orf52, RCC1L, PTS, SYAP1, FAM181B, FGFBP3, POLE, CLDN8, ORC5, RGMA, MACROH2A1, LAMP3, RIC1, SNX4, HAUS7, VTN, MIOX, KXD1, GPR22, AP5B1, AVPR2, ZFP82, SIRT3,
USP9X, NOXA1, KDM8, TIMP1, NTSR2, RPS8, CCSER1, ASB15, RAB9A, WTIP, COL11A2, CENPQ, SEC61B, TMEM117, CDT1, SPO11, CUBN, RAB9B, SNORC, SLC33A1, RBM14, CCNDBP1, EDDM3B, NFATC3, RPL37,
NFATC2IP, DUSP11, CERT1, CD209, TSR2, PKIA, CNNM3, SH2D4A, TM2D3, NFKBIL1, DNAJB13, CPNE3, LIPN, BGN, USP37, EDEM1, LOC100129361, ECH1, TFPI, PDGFD, EOGT, CKAP2L, TSLIG1, PTGR2, EXOSC5,
INTS8, CNR2, LETMD1, CHRDL1, GCC1, GSPT2, ALOX15, OTOP1, RET, BOLL, MICU2, COMMD8, COL4A4, LOC102723899, SNX13, NIPSNAP2, MEX3C, PDE3B, EIF2S2, NT5E, ADH4, BARHL2, LAIR1, SLC26A1, AKR7A2,
GHSR, EGFLAM, MASP2, NSUN3, DCTN3, ADIPOQ, CRISPLD2, CCDC177, ITLN1, KIAA1328, AFM, UTF1, MPZL2, PANX3, HEPHL1, GBP5, UMPS, C8B, OR1L6, KCNU1, SNRPD2, TOM1L1, HINT2, ST8SIA3, MYH7,
RHBDD1, PDGFRA, FLT1, NXPH4, DNM2, KLF2, SRFBP1, RHPN1, ALKBH1, COL1A1, OR10W1, SNAPC3, OR1Q1, S100A6, SLC46A3, FRMD5, CDC25A, LYZL4, OR52B2, XIRP1, RBMX2, HOXC9, PLXNC1, IGFBP2, LUM,
GASK1B, C11orf65, DNAJB9, SAP18, MATCAP1, SLC6A3, PAOX, TNFAIP2, KCNG2, DNAJC19, SLC25A24, POLE3, NKTR, VSIR, ZC2HC1C, CALCRL, NFIL3, UXT, MAFG, PRAP1, FTCD, ZDHHC4, BRINP3, DYNLRB1, APOE,
CMA1, PTPRCAP, DDB2, NCAPH2, CRTAP, TMPRSS11E, TRAPPC12, CRISP1, RPP21, MPDU1, AFF3, GPI, CARTPT, LRPAP1, SMS, WDFY3, MACROH2A2, DENND4B, SERPINA1, OR1L8, OR2T6, NXPE2, IFIT1, SYDE1, GFRA1,
LEP, ARID3B, ZNF410, AXL, ZNF354A, ALKBH3, SERPINA7, CD74, AP5S1, TNFRSF19, CDCA4, OR1B1, LGALS3, PRDX1, FH, SLC46A2, ASPN, HTR1A, LCA5L, MOB3A, SHMT2, PPEF1, IDS, C18orf54, NSMCE4A,
LTC4S, NCAM1, PPP1R14C, ZNF865, TGS1, MRPL32, STK11IP, ZFAND2B, DCTN4, SCAMP4, OR51I1, HSD17B2, BTK, TRAPPC5, ASIC3, UBL4B, CCN2, SLC35E3, JAG1, CCNYL1, SHCBP1, SEMA4C, APOF, TM9SF4, AKT1,
BAP1, FBN1, CTRL, C2CD4A, KLHL25, RWDD4, CXCL10, PPP1R3D, MYOT, EFEMP1, RCN2, SEMA5A, DCXR, BMX, FGL2, FCAMR, UPK1B, EYA1, DNAAF5, PLAUR, CYP8B1, DOCK11, SARDH, ITGAM, MTRF1L,
ADAT2, LRRC55, DUSP13B, KRTCAP3, CCDC83, SAV1, ABT1, MESP1, CTBP1, PRMT6, TMLHE, VCAM1, PAM, DCLRE1A, IGFBP1, KMT5C, HLA-DQA1, MGAT1, XRCC2, NTM, DUSP12, DOK2, PITHD1, TAF9, YTHDF2,
CDCA7, CDC42EP5, PTGIS, HIF1A, STARD4, MS4A13, ELF1, AP2A2, LRRC42, ALDH1A2, FAM193A, RPL35, CCL25, GHRHR, PBX3, SENP7, CEP41, UEVLD, NMRAL1, SGSM1, PARP10, APOOL, CNTRL, PGM2, PRORP,
SLC6A20, CLDND2, ETV4, KMO, YARS2, FXYD1, CST8, COPG1, TRA2B, AP1S3, PRELID2, ALDH3A1, POF1B, PRR5, FGR, LBX1, DALRD3, GDPGP1, SCG2, CABYR, RABAC1, MKI67, SRD5A3, PGLYRP1, SCGB3A1,
GRIP2, MAJIN, CLNK, SPTSSB, VAV1, CCDC127, COLEC12, SLC25A11, F2, PCDHA2, PLXDC2, SLC7A6OS, WIPF2, EMP1, XRN2, MARCHF1, PCDH17, ART4, MYO1G, FER1L5, FAM161B, PLB1, ARHGEF16, CA3, SPMIP8,
POLR2D, ARFIP1, OLFML3, NLRC3, SLC25A32, ACADVL, PRSS50, OR1S1, SPAG1, TNFSF15, CD19, DKK1, MSMO1, CYB5B, PKD1L2, MACROD1, RAB44, CYSRT1, HNMT, LSM11, IL1B, GFI1, PRDM9, ST6GALNAC3, ADM,
TECR, CLCC1, VKORC1, GPR142, GPR65, PLEKHF2, AASDHPPT, CDX2, THBD, EPHA5, MED8, CSRP2, BET1, WDR77, LMNA, SNX33, NXPH1, TGFB1I1, PKD1L1, TMPRSS6, ITGB1, PLPP2, PPM1N, SNAPC4, MRPS35,
GPER1, UBQLNL, KLHL34, CRISPLD1, MBD6, SLMAP, TAPBPL, ZBTB49, SBK3, RFC4, PFDN5, DAAM2, PWP1, HIGD1A, TRIM27, EEF1D, ADAM28, RPL15, SLC22A25, HMCES, SLC17A8, CTLA4, PPARD, RHOH, C1orf146,
COL4A6, DSC3, ITGBL1, IL13RA2, MYO5C, DAND5, CHRNB2, CTSV, UTS2, HYAL1, PLEKHM1, AGMO, USF2, AIF1L, PPP1R16A, JPH2, SIRT5, CXCL12, FZD10, PLAC1, SACK1H, PLA1A, SNX11, TRIP11, CFAP300,
SOD1, FLNA, ZNF777, GALNT5, ATP6V1C1, COL4A2, GDPD4, ATF7, SLC44A5, CST7, PSMB4, PCMTD1, EMG1, GIGYF1, A2M, LMBRD1, MYCBPAP, YJU2, POLD2, RCBTB2, RNF139, RXFP1, FGD6, ANTXR2, ZNF420,
WDHD1, ZNF565, RXFP3, SHC1, VPS50, TRIM63, EDNRA, QRFP, GK2, SAR1A, KCTD21, RBBP8, FGF19, OAZ1, RNASE4, MAPK6, CRIPTO, DDX3Y, GET1, NDFIP1, LCTL, CMC2, PTGS2, MATN1, NUDT15,
THBS2, OBI1, C1GALT1, BCL10, METTL21A, CDADC1, ELOF1, TMBIM1, NME5, SKA2, QRICH2, AS3MT, NUBP2, DPYSL5, UHRF1, CPA4, APH1B, MCEMP1, FGB, TMEM37, TMEM95, CMBL, FBXL19, SERPING1, TMEM145,
CD180, HSPA5, GLCE, FCER1G, ANO9, CLU, ABCA12, MORN3, CHCHD3, NRP2, PLPPR5, LAD1, LETM2, KREMEN1, NTN1, SLC67A1, POLD1, PLCB3, BUB1B, LHFPL2, VPS18, ALDH4A1, NTAN1, ADAM12, FGF14,
C16orf96, TAS2R10, REST, MTMR9, DPH6, MUC15, TFCP2L1, PTPMT1, PTH1R, ACOT4, NDRG2, IVD, KCTD8, TRPV1, CRNKL1, CASK

Low expression (600):
SORBS1, MAB21L4, PIWIL1, DACT2, MANBAL, CEP76, MED9, CYB5R2, PIN4, HEBP2, TCEANC2, RPS6KA1, GPR137C, FBXW9, FAM221A, ATG14, NAALADL1, TESC, MCHR1, ELAPOR2, MRRF, TRIOBP, R3HCC1L, SPOUT1, DSC1,
RAB4B, TLN2, SLC13A4, RNF20, DPM1, XPOT, DDX46, SMARCE1, LGALSL, ZNF775, MLLT10, LACTB, TAF1C, RIPK1, GEN1, PSPN, SLC26A9, MTMR3, GALK2, CFAP184, MIA3, CYP4A22, KLK8, ZNF282, WDR89,
ORMDL2, RNF181, THSD7A, DNAAF3, EHD1, PIWIL2, OAS3, MTDH, ZNF469, BFSP1, NOL8, HDAC4, TNFSF12, DUSP28, MYO1F, PRADC1, RFT1, CFAP69, TBC1D22B, GRIN2A, GPR63, CFAP53, TNFRSF25, LZTS1, TREH,
NCAPD2, USP13, THAP11, CRB2, KLF8, LRRN4, IRAG2, ATP5MF-PTCD1, TUSC1, SERTAD2, ITPA, WFDC2, CIPC, TRIM29, FNDC11, DACT1, RUVBL2, SIGLEC8, CDHR5, PEBP4, EIF1AX, TMEM230, EDEM2, FBXL20, BORCS6,
TFIP11, RNF4, ZNF48, RABGEF1, RNF207, SNIP1, CD40LG, YJU2B, FKBP7, PGM5, IQCE, APBA2, RBM41, CTCF, LKAAEAR1, GIMAP6, UPK2, BRPF1, GSKIP, CATSPERG, SLK, NPM2, CFAP70, GML, TDRP,
DDX28, SYTL1, ZNF707, PADI4, IMP4, ABCE1, CDCP1, FAM163B, BMS1, C3orf62, ULK4, RAD1, DNAI1, FBXL14, SOX30, MSC, ABO, FBXO47, REM2, NSMCE3, CFAP299, C16orf95, NAT10, CSGALNACT1, ITGB1BP2,
SPATA18, PPDPF, CIDEC, KHDC4, CRIM1, DMAC1, PATL1, POLR2E, XPO5, GDPD1, HYAL2, ATG9A, MSTN, ATF7IP2, SLC29A2, ANKRD45, GANC, SELENOO, MSH2, ZNF646, DUSP5, TOPBP1, DCBLD2, ADTRP, CLMB,
INSM1, ZNF507, ACE2, ABCC1, STK38L, JAZF1, IPPK, SF3B5, VEGFC, KPNA4, ZDHHC8, CDKN2A, DDX54, KRT4, AMBRA1, RTBDN, DIMT1, MED26, DIAPH1, SEC11A, REG3A, KLF12, RAMP3, LRRK1, PDE10A,
KNL1, SIL1, ABHD6, GADD45GIP1, EPOP, SLC4A11, KCNA7, LRP8, RAB5IF, NDUFS4, TAB3, NRCAM, CYP4A11, LYAR, LYSMD1, ULK1, CD53, PAK1, DPP7, DHDH, PRKCZ, CTBP2, YRDC, SUGCT, THAP12,
CCL20, CHCHD7, FBRSL1, LMNB1, ZNF367, AP1AR, TTC21B, S100A14, MRPL46, DEUP1, WDR82, DUSP18, TECRL, DDN, CUL9, CDC42SE2, YKT6, FOXI2, WWC2, DESI2, CCDC110, MLEC, TCEAL7, USP44, TSEN54,
PHRF1, VNN1, ASAP2, GATAD2A, RHBDD3, SPATA13, SOCS3, PROX2, KCTD15, ZNF143, DIXDC1, SCYL2, WARS2, RGS20, MYORG, SLC3A2, ZWILCH, LOC646862, LCMT2, SCO1, PSMB10, SLC25A16, SRL, HELZ, ANKRD53,
LGI1, SLC38A9, ZGRF1, TIAM2, SCMH1, MEF2A, POLE2, MTIF3, CARMIL1, PASK, ANKRD9, TBP, LRRC38, RAB33B, FSTL4, PI16, IBTK, TBR1, IL13, STAP1, CAPN3, PSMD13, TYW1, ESCO2, MMP13,
DZIP1L, NAIF1, RSF1, RRM2, SP6, PWWP2B, SPP2, SEC23IP, CKMT2, NOL9, CDC26, TLR7, KLHDC1, NUDT13, HOXD3, CYP1A2, SMCR8, CAMK1G, ALOXE3, PGBDF, SEC13, ZNF322, CHPF, ADGRD1, TEDC1,
SF3B1, MRPL33, HEATR3, TMEM215, ZNF710, NMNAT1, BSN, KLHL40, KCNK5, RECQL4, FES, ODAD3, TRIM36, ABCC10, HMG20B, HTR4, PRDM10, KNOP1, IER5L, TTC23, PYROXD1, PCK2, ING3, RBM22, ZKSCAN1,
SERTAD1, LRRC20, NDST3, MANEA, KCNA3, GPBP1L1, STX19, CREBBP, ADIPOR1, PLEKHA8, NAPA, FBXW10, CCDC174, TBXA2R, GCM1, ST3GAL2, TMEM60, ERP27, UNC13D, ABHD16B, PIP4K2A, MAP2K7, JAGN1, H1-2, CABCOCO1,
TPRG1, NQO2, PLA2G4F, GPS2, DNMT3A, GPATCH1, NMUR1, PLA2G5, PNPLA5, RHOU, NSUN7, NREP, EIF1AD, GORAB, RBM20, JAKMIP2, TAF3, MCU, PSCA, GCM2, SLC17A7, TMEM151B, FAM131B, NPPC, CLEC4F,
DCP2, ARMH1, AIFM1, TMEM120A, SLC7A8, LOC390937, CD70, AP4S1, OSGIN2, CIMIP6, CCDC187, THAP7, PPP3CC, GOLGA2, EFHC1, ZNF319, CALHM6, AIG1, CTDNEP1, ATP10A, NQO1, YEATS2, TNFRSF13B, JPH1, RAB40B,
PRPF39, XRN1, KCND1, PLA2G4D, CCDC93, SPRY4, PPP2R5E, C6orf163, SP2, HDAC9, CCDC87, RRAGA, NPR3, FAM78A, FAM91A1, TMEM71, MRPS6, DCUN1D3, CHM, PAQR3, CFAP157, ANGEL1, GEMIN6, KLF9, STOML3,
GRAMD1B, SOWAHA, GPD1, GIT1, SAFB2, JMJD1C, PLEKHO1, TTI2, VAX2, TMPRSS5, ENTREP2, MCEE, PPP1R3G, CTR9, BRAP, NEURL1B, KCNK6, ERF, ZBTB45, GPR21, ZC3HAV1L, S100A5, CCDC43, NKAPL, UFM1,
KCNG1, LARP6, FCRL1, CPN2, ENTPD7, TBX19, ICA1, ZNF672, KCTD2, HEY1, SLC10A3, ROBO3, PLCH2, CSNK2A2, TRIAP1, TRMT13, VAC14, CLVS1, CCDC9B, KIAA1549L, MBTPS2, TUBGCP4, SVIP, EPN3, PIBF1,
TBC1D31, PHOSPHO1, FAM228A, TBC1D2, DUSP4, NPEPL1, CWC27, NFAT5, AP1M1, GBA2, BRME1, BOLA3, AP1S2, DENND4C, CSTF1, PCDHB8, ZNF287, VPS8, SYNRG, KLHL41, FYTTD1, MIA2, RECQL, KIF21B, FBXL9P,
NAA40, CCBE1, PRM3, PAN2, YBX2, COLEC11, HHIPL1, ISG20L2, C16orf86, LIN7B, SLCO2B1, LARP4B, TFAP2A, OVOS2P, TUT7, EEF1AKMT2, SNTB2, DDX21, SUN3, STAG1, ING4, ZBTB16, RAI2, MDGA2, PMS2,
DCUN1D5, RIMS1, F5, MRPL41, ARAP3, SPHK2, ZDHHC7, SERTAD3, TOGARAM1, CDC37, RP1, CHMP7, SLC50A1, DMRT2, ADGRF3, ASXL1, RNF126, ACTR1B, LMTK2, EXOC3L1, FRS2, IFT22, RSL1D1, PLEKHG4, TATDN1,
SELE, DDHD2, SRARP, ITPRIP, ZNF516, PFKFB1, C1orf159, SEC14L4, PXMP2, CHST14, DLEC1, ALG8, TMEM167B, ARL14EPL, FAM135A, NCAPH, RNF19A, POLD3, ATP4B, PAQR9, DNAH10, MACROD2, ZC3H11A, MSL2, HSH2D
